Organism: Mus musculus
Source: CellMarker 2.0
Tissue: Conjunctiva
Condition: normal

Marker genes (5):
- Cd74 (CD74 antigen (invariant polypeptide of major histocompatibility complex, class II antigen-associated)): experiment (PMID 35361907)
- Cst3 (cystatin C): experiment (PMID 35361907)
- H2-Ab1 (histocompatibility 2, class II antigen A, beta 1): experiment (PMID 35361907)
- Ifi205 (interferon activated gene 205): experiment (PMID 35361907)
- Naaa (N-acylethanolamine acid amidase): experiment (PMID 35361907)

Cell type: Conventional dendritic cell(cDC), Conjunctiva
Cell Ontology: CL:0000990
Papers: Single-cell transcriptional profiling of murine conjunctival immune cells reveals distinct populations expressing homeostatic and regulatory genes. Mucosal immunology 2022 (PMID 35361907)
